Organism: Homo sapiens
Source: Enrichr library PFOCR Pathways 2023
Set type: genes read from a pathway figure of a published paper
Resource: https://pfocr.wikipathways.org/

Genes (9):
- IGF1 (insulin like growth factor 1)
- IGFBP5 (insulin like growth factor binding protein 5)
- KAT2B (lysine acetyltransferase 2B)
- POLI (DNA polymerase iota)
- PPARG (peroxisome proliferator activated receptor gamma)
- RXRB (retinoid X receptor beta)
- STAT5B (signal transducer and activator of transcription 5B)
- VDR (vitamin D receptor)
- YY1 (YY1 transcription factor)

Gene list: PMC3653888 F4
Study: PMC3653888
